# PIP2(18:1(9Z)/18:3(9Z,12Z,15Z))

Organism: Homo sapiens
Source: Harmonizome dataset HMDB Metabolites of Enzymes
Set type: metabolite
Association: protein-metabolite associations by manual literature curation
Measurement: association by literature curation

Genes (80):
ACAP1 ASAP1 ATP10A ATP10B ATP10D ATP11A ATP11B ATP11C ATP8A1 ATP8A2 ATP8B1 ATP8B2 ATP8B3 ATP8B4 ATP9A CAVIN2 INPP5D INPPL1 PIGA PIGB PIGC PIGF PIGG PIGH PIGL
PIGM PIGN PIGO PIGQ PIGS PIGT PIGU PIGV PIGW PIGX PIGY PIGZ PIK3C3 PIK3CA PIK3CB PIK3CD PIK3CG PIP4P1 PIP4P2 PISD PITPNA PITPNB PITPNC1 PITPNM1 PITPNM2
PITPNM3 PLA1A PLCB1 PLCB2 PLCB3 PLCB4 PLCD1 PLCD3 PLCD4 PLCE1 PLCG1 PLCG2 PLCH1 PLCH2 PLCXD1 PLCXD2 PLCXD3 PLCZ1 PLEKHA8 PLSCR1 PLSCR2 PLSCR3 PLSCR4 PLSCR5 PLTP
PREX1 PTDSS1 PTDSS2 PTEN TPTE2

Link: http://www.hmdb.ca/metabolites/HMDB10092
